Transcription factor: Atf1 (activating transcription factor 1)
Species: Mus musculus
Database: TFLink, small- and large-scale evidence

Targets (24):
Apex1, Brca2, Ccnd3, Cebpb, Cebpd, Eef2, Fos, Hspa5, Myh10, Nr4a1, Nudt1, Osgep, Pcna, Pdha2, Ptgs2, Rb1, Sfrp4, Slc20a1, Stat3, Tgfb2, Tgfbr2, Tgm1, Thbs1, Yy1
